PMC10215119__F1
Homo sapiens, Harmonizome dataset PFOCR Pathway Figure Associations 2024

Mechanisms involved in the regulation of macrophage polarization by exosomal ncRNA in AS (Pathway Figure Optical Character Recognition, )

Study: PMC10215119
Link: https://pfocr.wikipathways.org/figures/PMC10215119__F1.html
Set type: pathway
Association: protein-pathway associations extracted from figures in published literature
Measurement: association by literature curation

Genes (9):
- KLF6 (KLF transcription factor 6)
- ABCG1 (ATP binding cassette subfamily G member 1)
- HMGA2 (high mobility group AT-hook 2)
- PTEN (phosphatase and tensin homolog)
- STAT3 (signal transducer and activator of transcription 3)
- IGF2BP1 (insulin like growth factor 2 mRNA binding protein 1)
- BMP4 (bone morphogenetic protein 4)
- KLF4 (KLF transcription factor 4)
- ABCA1 (ATP binding cassette subfamily A member 1)
